dyskinesia
Homo sapiens, Harmonizome dataset GeneRIF Biological Term Annotations

A movement disorder which consists of effects including diminished voluntary movements and the presence of involuntary movements. (Human Phenotype Ontology, HP_0100660)

Set type: biological term
Association: gene-biological term associations from literature-supported statements describing functions of genes
Measurement: association by literature curation

Genes (84):
ABCB1, ADCY5, ADORA2A, AK7, ANKK1, APOE, ARRB2, ATP1A3, ATXN2, BDNF, CCDC39, CCDC40, CNR1, COMT, CYP1A1, CYP1A2, CYP2D6, CYP3A4, DBH, DNAAF11, DNAAF19, DNAH1, DNAH11, DNAH5, DNAH7,
DNAH8, DNAI1, DNAI2, DNAL1, DPCD, DRD1, DRD2, DRD3, DRD4, FOXG1, GFRA2, GLI2, GRIN2B, GSK3B, GSTM1, GSTP1, GSTT1, HSPG2, HTR2A, HTR2C, HTR3A, IL10, KCNMA1, KCNMB1, KCNMB2,
KCNMB3, KCNMB4, KCNQ2, MAOA, NME8, NOS1, NOS2, NOS3, NQO1, NR4A1, ODAD1, ODAD2, ODAD3, OPRM1, PAWR, PDE4B, PDYN, PNKD, POLG, PRL, PRLR, PRRT2, RFX3, RPGR, RSPH1,
RSPH4A, RSPH9, SLC16A2, SLC18A2, SLC2A1, SLC6A3, SOD2, TNF, ZMYND10
